NCIH1568_LUNG
Homo sapiens, Harmonizome dataset CCLE Cell Line Proteomics

Lung Adenocarcinoma cell line (Cancer Cell Line Encyclopedia)

Link: https://depmap.org/portal/cell_line/NCIH1568_LUNG
Set type: cell line
Association: gene-cell line associations by differential expression of genes across cell lines
Measurement: protein expression by mass spectrometry

Genes (311):
PKNOX1, ACSS1, GNB1, B4GALT3, CERS4, USP42, PRKD1, CXXC5, MRM2, NDUFAF1, SIK2, FAM50B, FTL, BACH2, OAS2, PRDM16, IDI1, MACF1, MED29, RPS6KC1, EMC3, HINT2, RAB27B, KCTD1, ANKRD16,
METTL18, DNPEP, ECSIT, FOXP4, SNCB, SCAF8, HIRIP3, IVD, SATB2, RAB15, PIH1D1, DUSP4, DSC2, METAP1D, ANKRD30A, LGALSL, PCNX3, KDM6B, ZFP64, TBC1D8B, HSH2D, BMP2K, GPSM2, SYF2, SEC31A,
TRA2B, PDXP, HMCN1, RRAGA, UAP1, EPHX1, CAB39L, PRSS8, TM7SF2, JAGN1, PTK7, GFOD1, NME7, RAB11B, RAC2, GOLGA7B, TIMP3, HDGF, ARAP1, CDKN2C, BIN1, GUSB, KRAS, PHF6, PHLDB1,
MORC2, TANGO6, MYO10, SDC1, POP1, RSAD1, CDC42EP4, MZT2A, RAN, PALM3, TMEM97, GDF15, RPS6, PPTC7, FAM117B, PSMD4, JOSD1, KRT6A, PPP1R12A, STAT5A, TRAPPC13, TBC1D5, HCFC1, TXNDC11, DNAJC6,
DYNC1I1, GSKIP, TYK2, MYDGF, ATG9A, YBX3, CASKIN1, GSTA5, SPPL2B, PPP3R1, SOX9, ABCC4, MRPL28, STK35, BTN3A3, PSMA2, NFIC, CCDC14, ZNF48, RCC2, C2CD3, SEMA3B, ZEB1, STAU1, PLEKHG2,
HSBP1, CNN1, SYP, LCP1, FGFR1, CHMP1B, TMPRSS4, IQSEC2, CCDC88A, TMEM267, ZFPL1, PSMG3, S100A9, ENOSF1, TMEM263, TCEAL3, RBM12B, TGFB2, USF2, ECH1, EXOSC7, MPC1, ANKRD28, MESD, RIMOC1,
HSPA12A, FARS2, SENP5, TUBG2, HDHD3, FBXO42, STK11, NCAPH2, DTWD2, PRADC1, DDX12P, POLDIP3, KRT84, FOSL2, MRPL17, MCAT, ALDH1B1, CALD1, TTC39B, RAD21, HLA-B, PARP16, ARMC6, QTRT1, FLNC,
SEM1, TRAK2, HCRTR1, DGKE, APLP2, IRAG2, SFMBT1, INTS6, TMEM59, CDC73, SPIN4, SYK, CORO1A, ERAP1, UTP14A, L1CAM, ABLIM3, SERGEF, ZMYM2, ST13, PTPN14, RAB3A, PCDHGC3, ENPP4, AIMP1,
TPRN, MGME1, GPANK1, LAMP1, NOSIP, ZNF22, TAMM41, COX4I1, EXOSC10, MBD1, CD276, SP110, RAD54L2, MPDU1, KGD4, LEMD3, NOA1, ARFRP1, STARD9, INO80C, HLA-C, PUF60, GGT1, CCDC47, GGCX,
PLCD1, NIPSNAP3A, ACSS3, RBAK, FAM50A, CENPF, ACAD8, CRYZ, SLC19A1, COLGALT2, AP2A2, OGFOD2, PPFIBP1, PRR11, PLAT, NDUFB11, FGFBP1, FTO, SCAMP4, LIG1, BICC1, MRPL38, TST, ERH, COG3,
POC1B, NELFCD, MINDY3, DAP3, APOC3, RAVER1, MRM3, PDLIM1, EIF3H, MTA3, STING1, MRPS10, NUP98, BPGM, NDUFV2, ABHD10, NAGK, PSMG4, NUP58, AHSG, SLC66A2, PMPCB, MTX2, HADHA, DPM1,
PIGQ, MYL3, TRO, APH1A, TNFAIP8, TTC19, DLG3, GUK1, AIFM1, LTAP1, VRK2, THOC3, CLN5, UQCRH, PFDN6, RBM17, SLC26A6, ALOX5, ATP6V1F, ZC3HAV1L, MDC1, TMEM245, SLC4A2, NDUFA5, RESF1,
MEX3A, TMEM98, BAZ2A, MTPN, MYL4, CLIC3, HDAC1, SNX24, PLGRKT, TPM1, EXOC6B
